Organism: Rattus norvegicus
Source: Alliance of Genome Resources disease annotations
Evidence codes: IEA electronic annotation

Associated genes (1):
- Nr5a1 (nuclear receptor subfamily 5, group A, member 1): implicated via orthology, IEA based on NR5A1 (Hsa)

Disease: spermatogenic failure 8
A spermatogenic failure that is characterized by autosomal dominant inheritance of azoospermia or moderate to severe oligozoospermia that has material basis in heterozygous mutation in the NR5A1 gene on chromosome 9q33.
Identifier: DOID:0070169
Synonyms: SPGF8
Parent terms: is a autosomal dominant disease; is a spermatogenic failure
